microRNA set: thyroid hormone metabolic process (GO:0042403)
Species: Mus musculus
Database: miEAA, GO Annotations indirect mature

microRNAs (26):
- mmu-miR-466p-5p
- mmu-miR-466i-5p
- mmu-miR-669n
- mmu-miR-200c-3p
- mmu-miR-466e-5p
- mmu-miR-17-5p
- mmu-miR-1198-5p
- mmu-miR-804
- mmu-miR-466k
- mmu-miR-466i-3p
- mmu-miR-297c-5p
- mmu-miR-592-5p
- mmu-miR-30e-5p
- mmu-miR-1187
- mmu-miR-214-3p
- mmu-miR-340-5p
- mmu-miR-329-3p
- mmu-miR-466n-5p
- mmu-miR-466l-5p
- mmu-miR-297a-5p
- mmu-miR-466a-5p
- mmu-miR-362-3p
- mmu-miR-511-3p
- mmu-miR-5135
- mmu-miR-466d-5p
- mmu-miR-297b-5p
